# RAB13

Organism: Homo sapiens
Source: miEAA, miRTarBase mature

microRNAs (63):
hsa-miR-155-3p, hsa-miR-1271-3p, hsa-miR-372-5p, hsa-miR-8079, hsa-miR-642a-5p, hsa-miR-6811-3p, hsa-miR-3124-3p, hsa-miR-6771-5p, hsa-miR-6514-3p, hsa-miR-3170, hsa-miR-3685, hsa-miR-5690, hsa-let-7a-5p, hsa-miR-371a-5p, hsa-miR-19a-3p, hsa-miR-4478, hsa-miR-214-5p, hsa-miR-4795-5p, hsa-miR-4735-5p, hsa-miR-411-5p, hsa-miR-6749-3p, hsa-miR-564, hsa-miR-573, hsa-miR-6892-3p, hsa-miR-4469,
hsa-miR-660-3p, hsa-miR-150-5p, hsa-miR-891a-3p, hsa-miR-616-5p, hsa-miR-485-5p, hsa-miR-6890-5p, hsa-miR-6515-3p, hsa-miR-670-3p, hsa-miR-2276-5p, hsa-miR-665, hsa-miR-129-5p, hsa-miR-6855-5p, hsa-miR-3149, hsa-miR-6792-3p, hsa-miR-1238-3p, hsa-miR-550a-3-5p, hsa-miR-4691-5p, hsa-miR-6884-5p, hsa-miR-3183, hsa-miR-6769b-3p, hsa-miR-6832-5p, hsa-miR-7977, hsa-miR-4775, hsa-miR-590-3p, hsa-miR-6767-3p,
hsa-miR-193b-5p, hsa-miR-5193, hsa-miR-1236-3p, hsa-miR-6746-5p, hsa-miR-371b-5p, hsa-miR-3616-5p, hsa-miR-18a-3p, hsa-miR-1245a, hsa-miR-4723-3p, hsa-miR-3929, hsa-miR-93-3p, hsa-miR-373-5p, hsa-miR-550a-5p
